Phenotype: pseudohyphal growth: decreased
Species: Candida albicans SC5314
Database: Candida Genome Database phenotype annotations
Description: Growth in a pattern that occurs in conditions of nitrogen limitation and abundant fermentable carbon source. Cells become elongated, switch to a unipolar budding pattern, remain physically attached to each other, and invade the growth substrate.

Genes whose perturbation gives this phenotype (3):
- CPH1 (homeodomain family transcription factor): null, homozygous diploid, classical genetics, defect in pseudohyphal growth after prolonged (16 h) incubation with macrophages, at which point the PMID:16039996
- EFG1 (KilA-N domain-containing central transcriptional regulator EFG1): null, homozygous diploid, classical genetics, defect in pseudohyphal growth after prolonged (16 h) incubation with macrophages, at which point the PMID:16039996
- PFY1 (profilin): null, homozygous diploid, classical genetics, defective genotoxic stress-induced pseudohyphal growth PMID:39992147
